# SMN complex (GO:0032797)

Organism: Homo sapiens
Source: miEAA, GO Annotations indirect mature

microRNAs (176):
hsa-miR-630, hsa-miR-219b-3p, hsa-miR-3929, hsa-miR-548l, hsa-miR-372-5p, hsa-miR-4728-5p, hsa-miR-106b-5p, hsa-miR-302e, hsa-miR-512-3p, hsa-miR-3614-5p, hsa-miR-6785-5p, hsa-miR-362-3p, hsa-miR-660-5p, hsa-miR-3123, hsa-miR-3161, hsa-miR-4647, hsa-miR-26b-5p, hsa-miR-564, hsa-miR-4695-5p, hsa-miR-665, hsa-miR-495-3p, hsa-miR-6512-3p, hsa-let-7b-5p, hsa-miR-3120-5p, hsa-miR-6778-3p,
hsa-miR-548ac, hsa-miR-6799-5p, hsa-miR-937-5p, hsa-miR-132-3p, hsa-miR-16-5p, hsa-miR-3689a-3p, hsa-miR-149-3p, hsa-miR-5187-3p, hsa-miR-4478, hsa-miR-324-5p, hsa-miR-6779-5p, hsa-miR-520h, hsa-miR-302a-3p, hsa-miR-576-3p, hsa-miR-219a-2-3p, hsa-miR-5688, hsa-miR-500b-3p, hsa-miR-3689c, hsa-miR-520a-3p, hsa-miR-30a-5p, hsa-miR-8081, hsa-miR-421, hsa-miR-101-3p, hsa-miR-493-5p, hsa-miR-1228-3p,
hsa-miR-5197-3p, hsa-miR-32-5p, hsa-miR-485-5p, hsa-miR-548bb-3p, hsa-miR-200c-3p, hsa-miR-6883-5p, hsa-miR-4436b-5p, hsa-miR-3613-3p, hsa-miR-603, hsa-miR-6778-5p, hsa-miR-373-5p, hsa-miR-510-5p, hsa-miR-4426, hsa-miR-6720-5p, hsa-miR-4662a-3p, hsa-miR-367-3p, hsa-miR-520g-3p, hsa-miR-3941, hsa-miR-93-5p, hsa-miR-6836-3p, hsa-miR-1303, hsa-miR-186-3p, hsa-miR-342-3p, hsa-miR-371a-5p, hsa-miR-374b-5p,
hsa-miR-548d-3p, hsa-miR-4789-3p, hsa-miR-5591-3p, hsa-miR-302d-3p, hsa-miR-3194-3p, hsa-miR-5001-3p, hsa-miR-4768-3p, hsa-miR-548h-3p, hsa-miR-4680-3p, hsa-miR-30b-3p, hsa-miR-4536-5p, hsa-miR-6894-5p, hsa-miR-200a-3p, hsa-miR-616-5p, hsa-miR-5690, hsa-miR-1304-3p, hsa-miR-888-5p, hsa-miR-519d-3p, hsa-miR-520b-3p, hsa-miR-10a-5p, hsa-miR-7977, hsa-miR-7162-3p, hsa-miR-106a-5p, hsa-miR-6715a-3p, hsa-miR-6890-3p,
hsa-miR-512-5p, hsa-miR-371b-5p, hsa-miR-877-3p, hsa-miR-186-5p, hsa-miR-526b-3p, hsa-miR-302c-3p, hsa-miR-329-3p, hsa-miR-650, hsa-miR-6888-3p, hsa-miR-21-5p, hsa-miR-7160-5p, hsa-miR-193a-3p, hsa-miR-6086, hsa-miR-1247-3p, hsa-miR-3689b-3p, hsa-miR-4257, hsa-miR-363-3p, hsa-miR-7106-5p, hsa-miR-20b-5p, hsa-miR-155-5p, hsa-miR-548z, hsa-miR-6134, hsa-miR-6510-3p, hsa-miR-6780a-5p, hsa-miR-6500-3p,
hsa-miR-5589-5p, hsa-miR-4433a-5p, hsa-miR-548as-3p, hsa-miR-6516-3p, hsa-miR-520e-3p, hsa-miR-599, hsa-miR-4427, hsa-miR-7107-5p, hsa-miR-3664-3p, hsa-miR-92a-3p, hsa-miR-302b-3p, hsa-miR-193b-3p, hsa-miR-146a-5p, hsa-miR-4662b, hsa-miR-25-3p, hsa-miR-4433a-3p, hsa-miR-2276-3p, hsa-miR-17-5p, hsa-miR-1827, hsa-miR-6509-3p, hsa-miR-520d-3p, hsa-miR-4731-5p, hsa-miR-20a-5p, hsa-miR-377-5p, hsa-miR-1273h-5p,
hsa-miR-373-3p, hsa-miR-4709-3p, hsa-miR-4433b-5p, hsa-miR-331-3p, hsa-miR-2467-3p, hsa-miR-6796-3p, hsa-miR-484, hsa-miR-6884-5p, hsa-miR-520c-3p, hsa-miR-1233-5p, hsa-miR-6715b-3p, hsa-miR-7854-3p, hsa-miR-526b-5p, hsa-miR-6854-5p, hsa-miR-34a-5p, hsa-miR-411-5p, hsa-miR-372-3p, hsa-miR-92b-3p, hsa-miR-1234-3p, hsa-miR-4267, hsa-miR-548n, hsa-miR-28-5p, hsa-miR-3612, hsa-miR-8485, hsa-miR-627-5p,
hsa-miR-4646-3p
